Organism: Homo sapiens
Source: ChEA3 tissue library, urinary
Content: genes co-expressed with the factor in samples of this tissue

Co-expressed genes (300):
THUMPD3, ZNF969P, ZKSCAN7, TMEM209, RP11-52B19.10, OAZ3, FER1L5, SLC25A34, SHQ1, BPIFB9P, MRLN, ARIH2, VENTX, SRARP, DFFB, SLC68A1, NYAP2, RSPH10B2, SLC50A1, XKR5, TMEM191C, METTL6, LRIG2, DUSP19, RSPH10B,
CEP19, PEX5L, DCAF4L1, CRIPTOP6, NUP210L, ZNF101P2, LRRC74BNL, AC025335.1, RNF103, NSUN3, DNAAF10, TTC5, ZNF639, CHRNA5, RP11-10G12.2, ZNF620, RP11-6B6.3, ZNF383, RP11-680E19.1, NANOG, CICP16, RP11-490K7.4, TRIM61, COX20, RP11-33B1.1,
RP11-506B6.7, TAF1A, DUSP28, AC156455.2, PTBP2, ARHGEF38, UBE2L5, TYW5, ZNF876P, SLC9B1, TRIM59, LRRC58, LRRC34, IRGM, C2orf15, CRIPTO3, RP11-466F5.6, PNLIPP1, ST3GAL6, RPL7L1, SCIMP, RP11-848P1.9, TERB2, ZYG11A, UBE2Q2P2,
SPMIP3, AC093642.5, RP11-6L6.2, RBM48, GPN2, RNF32, RPP14, EFCAB11, CTD-2026D20.3, RRH, VENTXP4, GINS4, SIGLEC10, RP11-597G23.1, ZMYND10, MITD1, RP11-820K3.3, MDS2, GUSBP2, ZNF595, RP11-101O6.2, RP11-480I12.9, TSPAN10, FCF1, ISLR2,
CCDC158, MYOZ3, KCTD6, EXD1, WDR17, C16orf95, RSU1P2, YIPF4, TMPRSS7, MED11, MED6, NUP35, ART3, NANOS1, ARL5C, BMS1P1, OCLM, DIS3L, TM2D1, AC136289.1, CCDC200, MOCS3, AC005176.2, RP1-283E3.4, AC105339.1,
RP11-333E13.4, FUT2BP, ING5, TSLIG1, KPNA6, RP11-681L4.2, FANCD2OS, PDILT, EPB41L4A, RP11-119H12.3, ZNF271P, IQCC, SLC25A18, ZNF345, YWHAQP5, FAM153CP, IZUMO1, PRR23C, PSMD10P2, UBE2V2, RP11-229P13.2, DFFA, ARMH1, GREB1, RAD9B,
THAP6, CNOT10, ZNF714, ETNPPL, PLA2G2C, AL590235.1, RP11-226E21.4, ITGA2B, AC010287.1, MED28, AC110926.4, PMCHL1, NOL9, ATCAY, AMD1P4, FSD2, RP11-266I3.1, MRPS31P5, METTL2B, SPATA21, C17orf75, ZC3H6, RP11-606M12.1, FAM153A, ZNF891,
RP11-551L14.4, MAP3K19, C9orf85, SLC25A51, C15orf40, C10orf143, GNAI3, ZNF382, ZNF829, G6PC2, AC027612.3, AP006285.1, AP006285.2, AL360294.1, ANAPC1P1, RP11-536L3.4, AAMDC, AC011043.2, AC011841.1, RP5-859M6.1, ZNF19, RP11-364B6.2, ZNF713, COG8, RP11-244E17.1,
CENPBD1P, GATAD1, PLCXD1, RP11-483G21.3, AC108925.1, LRRD1, ZNF619, LIPT1, GPRASP3, ATL2, WDR12, RP11-444E17.6, AC009967.3, RPS6KB1, CHFR, ZNF599, GTF2H2, LRRC36, RPL7AP65, DPY19L4, ZNF766, METTL16, RPS11P6, SPACA7, MDM4,
SPECC1L-ADORA2A, ZNF765, FNBP1P1, ZNF761, ARHGAP42P5, DNAL1, FTLP10, HIF1AN, IDO2, LINC01347, AC007040.11, RP11-234A1.1, ZBTB8A, SDHC, ASB18, ADCY10, MYL10, GTF2IP12, CTD-2349B8.1, SUZ12P1, DDX50P1, ZNF286B, ESCO1, FRRS1L, COX18,
MTND1P10, PHC3, SBF2, GUF1, RP11-449H3.1, SUGT1P2, ST7L, AC068044.1, PEX26, PHLPP2, TMEM231, SNRPD1, GMEB1, CA14, IL40, MTCO1P15, EFHB, NUP43, TMPRSS11BNL, RP11-310N16.1, AC092933.4, HEATR9, KRT8P29, EMC3-AS1, PIGL,
DENND10, RPS6P20, CASP6, NOTO, SERHL2, P2RX7, NME6, RP11-34P1.1, TCTN2, ZNF684, KIAA1958, MTCO3P21, UMPS, ARHGAP42P4, FAM131A, SPATA31C1, POLR2D, RP11-113A11.1, STMND1, RP11-347J14.4, DCUN1D4, NANOGP1, MISO1, WDR73, PUS10

Transcription factor: THAP9 (THAP domain containing 9)
